GO term: lead ion binding
Species: Canis lupus familiaris
Database: Gene Ontology annotations
Description: Binding to lead (Pb) ions.
Identifier: GO:0032791
Parent terms: is a metal ion binding
Aspect: molecular function
Evidence codes: IEA electronic annotation

Genes annotated directly (2):
- PLSCR1 (phospholipid scramblase 1): enables, IEA
- PLSCR3 (phospholipid scramblase 3): enables, IEA
